Gene set: CPA5
Species: Homo sapiens
Database: Enrichr library BioPlex 2017
Set type: proteins that physically interact with the named protein or belong to its complex
Resource: http://bioplex.hms.harvard.edu/

Genes (14):
- ARVCF (ARVCF delta catenin family member)
- CANX (calnexin)
- CARNMT1 (carnosine N-methyltransferase 1)
- EPHA4 (EPH receptor A4)
- GAS6 (growth arrest specific 6)
- HSPA5 (heat shock protein family A (Hsp70) member 5)
- KIRREL1 (kirre like nephrin family adhesion molecule 1)
- LOC100510688
- MPZL1 (myelin protein zero like 1)
- NME4 (NME/NM23 nucleoside diphosphate kinase 4)
- POTEE (POTE ankyrin domain family member E)
- SEL1L (SEL1L adaptor subunit of SYVN1 ubiquitin ligase)
- SPG7 (SPG7 matrix AAA peptidase subunit, paraplegin)
- SVIP (small VCP interacting protein)
